Organism: Homo sapiens
Source: CellMarker 2.0
Tissue: Pancreas
Condition: Pancreatic Cancer

Marker genes (3):
- DCN (decorin): review (PMID 33653818)
- PDPN (podoplanin): review (PMID 33653818)
- PDGFRA (platelet derived growth factor receptor alpha): review (PMID 33653818)

Cell type: Cancer-associated fibroblast, Pancreas, Pancreatic Cancer
Papers: Refining the Molecular Framework for Pancreatic Cancer with Single-cell and Spatial Technologies. Clinical cancer research : an official journal of the American Association for 2021 (PMID 33653818)
